Gene set: Interstitial Nephritis, Karyomegalic
Species: Homo sapiens
Database: Harmonizome dataset DisGeNET Gene-Disease Associations
Link: https://www.disgenet.org/browser/0/1/0/C3553774
Set type: disease
Association: gene-disease associations curated from genetic association studies
Measurement: genetic association by data aggregation from genome-wide association and other genetic association studies

Genes (9):
FANCD2, RCBTB1, KIN, SYNM, MECP2, EHMT1, GOLGA6A, FAN1, LIPA
